# MP_POLYPHAGIA

Organism: Mus musculus
Source: MSigDB 2026.2.Mm, Mammalian Phenotype Ontology

eating to excess

Members (64):
- Acacb (acetyl-Coenzyme A carboxylase beta)
- Adcy3 (adenylate cyclase 3)
- Adrb3 (adrenergic receptor, beta 3)
- Ankrd26 (ankyrin repeat domain 26)
- Arnt2 (aryl hydrocarbon receptor nuclear translocator 2)
- Bbip1 (BBSome interacting protein 1)
- Bbs10 (Bardet-Biedl syndrome 10)
- Bbs2 (Bardet-Biedl syndrome 2)
- Bbs4 (Bardet-Biedl syndrome 4)
- Bdnf (brain derived neurotrophic factor)
- Brs3 (bombesin-like receptor 3)
- Bscl2 (BSCL2 lipid droplet biogenesis associated, seipin)
- C3 (complement component 3)
- Cbl (Cbl proto-oncogene)
- Ceacam2 (CEA cell adhesion molecule 2)
- Cep19 (centrosomal protein 19)
- Clic5 (chloride intracellular channel 5)
- Clps (colipase, pancreatic)
- Cltrn (collectrin, amino acid transport regulator)
- Cpe (carboxypeptidase E)
- Crtc1 (CREB regulated transcription coactivator 1)
- Epm2a (epilepsy, progressive myoclonic epilepsy, type 2 gene alpha)
- Fto (FTO alpha-ketoglutarate dependent dioxygenase)
- Gfral (GDNF family receptor alpha like)
- Gpr45 (G protein-coupled receptor 45)
- Gpr61 (G protein-coupled receptor 61)
- Gucy2c (guanylate cyclase 2c)
- Hnf1a (HNF1 homeobox A)
- Hrh3 (histamine receptor H3)
- Htr2c (5-hydroxytryptamine (serotonin) receptor 2C)
- Il18 (interleukin 18)
- Ins2 (insulin II)
- Irs2 (insulin receptor substrate 2)
- Lclat1 (lysocardiolipin acyltransferase 1)
- Lep (leptin)
- Lepr (leptin receptor)
- Mark4 (MAP/microtubule affinity regulating kinase 4)
- Mc4r (melanocortin 4 receptor)
- Mchr1 (melanin-concentrating hormone receptor 1)
- Mpzl3 (myelin protein zero-like 3)
- Mrap2 (melanocortin 2 receptor accessory protein 2)
- Nhlh2 (nescient helix loop helix 2)
- Nmu (neuromedin U)
- Npbwr1 (neuropeptides B/W receptor 1)
- Npy2r (neuropeptide Y receptor Y2)
- Npy5r (neuropeptide Y receptor Y5)
- Ntsr1 (neurotensin receptor 1)
- Pank1 (pantothenate kinase 1)
- Pcsk1 (proprotein convertase subtilisin/kexin type 1)
- Pik3ca (phosphatidylinositol-4,5-bisphosphate 3-kinase catalytic subunit alpha)
- Plekhn1 (pleckstrin homology domain containing N1)
- Pomc (pro-opiomelanocortin-alpha)
- Prkag2 (protein kinase, AMP-activated, gamma 2 non-catalytic subunit)
- Prkar2b (protein kinase, cAMP dependent regulatory, type II beta)
- Pyy (peptide YY)
- Rai1 (retinoic acid induced 1)
- Scd1 (stearoyl-Coenzyme A desaturase 1)
- Scg5 (secretogranin V)
- Sdc3 (syndecan 3)
- Sim1 (single-minded family bHLH transcription factor 1)
- Sirt1 (sirtuin 1)
- Tardbp (TAR DNA binding protein)
- Tcf7l2 (transcription factor 7 like 2, T cell specific, HMG box)
- Tlr5 (toll-like receptor 5)

Exact source: MP:0001433
